Organism: Homo sapiens
Source: Harmonizome dataset DisGeNET Gene-Disease Associations
Set type: disease
Association: gene-disease associations curated from genetic association studies
Measurement: genetic association by data aggregation from genome-wide association and other genetic association studies

Genes (10):
ACOT7, ACTBL2, ACTG1, ACTG2, CEACAM5, FHL5, GUCY2C, MTHFR, POTEM, SERPINA3

Gene list: Malignant Neoplasm Of Large Intestine
Link: https://www.disgenet.org/browser/0/1/0/C2217040
